Organism: Caenorhabditis elegans
Source: Alliance of Genome Resources curated wild-type expression

Genes expressed here (3):
- ten-1 (EGF-like domain-containing protein;Teneurin-1;Tox-GHH domain-containing protein): (Nematoda Life Stage, in situ reporter) PMID:15936327
- elt-6 (Transcription factor elt-6): (Nematoda Life Stage, in situ reporter) PMID:11532911
- egl-18 (Putative transcription factor egl-18): (Nematoda Life Stage, in situ reporter) PMID:11532911

Structure: ABplpaapppp
embryonic cell
Identifier: WBbt:0006336
Parent terms: is a embryonic cell
